Organism: Rattus norvegicus
Source: Rat Genome Database disease ontology annotations
Evidence codes: ISO sequence orthology

Genes annotated directly (20):
- Cul9 (cullin 9): ISO from ClinVar PMID:25741868
- Pcsk5 (proprotein convertase subtilisin/kexin type 5): ISO from CTD PMID:18519639
- Cep120 (centrosomal protein 120): ISO from ClinVar PMID:25251415
- Pign (phosphatidylinositol glycan anchor biosynthesis, class N): ISO from ClinVar PMID:25741868
- Hdac8 (histone deacetylase 8): ISO from ClinVar PMID:20301283
- Taf1 (TATA-box binding protein associated factor 1): ISO from ClinVar PMID:25741868
- Sall1 (spalt-like transcription factor 1): ISO from ClinVar PMID:10533063
- Kmt2d (lysine methyltransferase 2D): ISO from ClinVar PMID:25741868
- Med13 (mediator complex subunit 13): ISO from ClinVar PMID:25741868
- Ubr1 (ubiquitin protein ligase E3 component n-recognin 1): ISO from ClinVar PMID:24599544
- Fgfr2 (fibroblast growth factor receptor 2): ISO from ClinVar PMID:15523615
- Robo1 (roundabout guidance receptor 1): ISO from ClinVar PMID:25741868
- Alx4 (ALX homeobox 4): ISO from ClinVar PMID:19692347
- Amer1 (APC membrane recruitment protein 1): ISO from ClinVar PMID:25741868
- Tbx6 (T-box transcription factor 6): ISO from ClinVar PMID:28492532
- Dnhd1 (dynein heavy chain domain 1): ISO from ClinVar PMID:25741868
- Rhoa (ras homolog family member A): ISO from ClinVar PMID:25741868
- Tmem208 (transmembrane protein 208): ISO from ClinVar PMID:25741868
- Rad51 (RAD51 recombinase): ISO from ClinVar PMID:25741868
- Ctnnb1 (catenin beta 1): ISO from ClinVar PMID:25741868

Genes annotated directly: ISO from ClinVar (4):
- Chd4 (chromodomain helicase DNA binding protein 4)
- Fat4 (FAT atypical cadherin 4)
- Map4k4 (mitogen-activated protein kinase kinase kinase kinase 4)
- Recql4 (RecQ like helicase 4)

Further genes annotated to more specific terms (27):
Baz1a, Cask, Cdh23, Cplane2, Dact1, Dync2h1, Fancb, Flna, Fn1, Foxf1, Gli2, Gli3, Hoxd13, Ift172, Loxhd1, Med12, Myh14, Pten, Qsox1, Sall4, Shank1, Shh, Tbc1d32, Trap1, Tubb4a,
Txnl4a, Zic3

Disease: imperforate anus
A congenital abnormality characterized by the persistence of the anal membrane, resulting in a thin membrane covering the normal ANAL CANAL. Imperforation is not always complete and is treated by surgery in infancy. This defect is often associated with NEURAL TUBE DEFECTS; MENTAL RETARDATION; and DOWN SYNDROME.
Identifier: DOID:10488
Synonyms: anal atresia; anal atresias; congenital atresia of anus; congenital or infantile occlusion of anus
Parent terms: is a physical disorder; is a anus disease; is a Anorectal Malformations
Child terms with annotated genes: Townes-Brocks syndrome (2); IVIC syndrome (1); VACTERL association (23); Johanson-Blizzard syndrome (1); FG syndrome (3); Oculootofacial Dysplasia (1)
